GO term: endosome lumen
Species: Xenopus tropicalis
Database: Gene Ontology annotations
Description: The volume enclosed by the membrane of an endosome.
Identifier: GO:0031904
Parent terms: is a intracellular organelle lumen; part of endosome
Aspect: cellular component
Evidence codes: IEA electronic annotation

Genes annotated directly (1):
- lrp2 (LDL receptor related protein 2): located in, IEA
